Phenotype: mandibular coronoid process hypoplasia
Species: Mus musculus
Database: Mouse Genome Informatics, Mammalian Phenotype annotations of single-gene genotypes
Description: decrease in the number of normal cells in normal arrangement in the mandibular coronoid process, typically resulting in decreased size
Identifier: MP:0030285
Synonyms: hypoplastic coronoid process of the mandible; hypoplastic mandible coronoid process; hypoplastic mandibular coronoid process
Parent terms: is a small mandibular coronoid process

Genes whose perturbation gives this phenotype (4):
- Ptch1 (patched 1): Ptch1<dl>/Ptch1<tm1Mps> PMID:23897749
- Trps1 (transcriptional repressor GATA binding 1): Trps1<tm1.1Shiv>/Trps1<tm1.1Shiv> PMID:31130868
- Zeb1 (zinc finger E-box binding homeobox 1): Zeb1<tm2Yhi>/Zeb1<tm2Yhi> PMID:9389660
- Zic3 (zinc finger protein of the cerebellum 3): Zic3<tm1Jwb>/Zic3<tm1Jwb> PMID:17127413; Zic3<tm1Jwb>/Y PMID:17127413
